# bladder squamous cell carcinoma

Organism: Xenopus tropicalis
Source: Alliance of Genome Resources disease annotations
Evidence codes: IEA electronic annotation

A carcinoma of bladder that is manifested in squamous cells of the bladder.

Associated genes (1):
- pten (phosphatase and tensin homolog): marker via orthology, IEA based on PTEN (Hsa)

Identifier: DOID:3742
Parent terms: is a squamous cell carcinoma; is a bladder carcinoma
